Gene set: membrane lipid biosynthetic process
Species: Homo sapiens
Database: Harmonizome dataset GO Biological Process Annotations 2015
Description: The chemical reactions and pathways resulting in the formation of membrane lipids, any lipid found in or associated with a biological membrane. (Gene Ontology, GO_0046467)
Link: http://amigo.geneontology.org/amigo/term/GO:0046467
Set type: biological process

Genes (85):
P2RX7, SGMS2, ST6GALNAC5, SPHK1, DEGS1, CLN8, SPHK2, PIGH, DPM3, PIGF, CERT1, SMPD1, ST8SIA3, PIGZ, PYURF, SPTSSA, DPM2, PLPP1, PIGC, GBGT1, SGPL1, PRKD1, PLPP3, GBA1, SGMS1,
TLCD3B, SAMD8, ST8SIA2, PGAP2, CERS1, ACER1, ALOXE3, CERS4, LARGE1, UGCG, ST8SIA1, KDSR, ST3GAL5, SPTLC1, PIGV, PLPP2, CERS6, ALOX12B, ST8SIA6, CSNK1G2, B3GNT5, HACD2, MPPE1, UGT8, DEGS2,
A4GALT, VAPB, PIGO, PIGL, SMPD2, PIGB, ELOVL1, CWH43, A3GALT2, CERS3, SPTLC2, CERS2, VAPA, CERS5, PGAP3, SPTSSB, SMPD4, B4GALNT1, ACER2, DPM1, ST8SIA5, PIGG, ST8SIA4, SGPP1, PIGU,
P2RX1, PIGA, PIGY, ST6GALNAC6, SGPP2, ACER3, SPTLC3, PPM1L, GAL3ST1, AGK
